# Complement and coagulation cascades

Organism: Mus musculus
Source: miEAA, KEGG mature

microRNAs (100):
- mmu-miR-149-5p
- mmu-miR-495-3p
- mmu-miR-3057-3p
- mmu-miR-5125
- mmu-miR-466f-3p
- mmu-miR-338-5p
- mmu-miR-1894-5p
- mmu-miR-467a-5p
- mmu-miR-743b-3p
- mmu-miR-30a-5p
- mmu-miR-9-5p
- mmu-miR-362-5p
- mmu-miR-1927
- mmu-miR-881-3p
- mmu-miR-292a-3p
- mmu-miR-329-3p
- mmu-miR-344d-3p
- mmu-miR-1905
- mmu-miR-369-3p
- mmu-miR-1912-3p
- mmu-miR-669c-3p
- mmu-miR-340-5p
- mmu-miR-214-3p
- mmu-miR-1192
- mmu-miR-451a
- mmu-miR-761
- mmu-miR-30c-5p
- mmu-miR-384-5p
- mmu-miR-1981-5p
- mmu-miR-17-5p
- mmu-miR-1251-5p
- mmu-miR-466q
- mmu-miR-344f-3p
- mmu-miR-3470b
- mmu-miR-1933-3p
- mmu-miR-1194
- mmu-miR-466m-3p
- mmu-miR-290a-3p
- mmu-miR-543-3p
- mmu-miR-539-3p
- mmu-miR-224-5p
- mmu-miR-335-5p
- mmu-miR-343
- mmu-miR-150-5p
- mmu-miR-377-3p
- mmu-miR-410-3p
- mmu-miR-30d-5p
- mmu-miR-125b-2-3p
- mmu-miR-105
- mmu-miR-320-3p
- mmu-miR-19b-3p
- mmu-miR-712-5p
- mmu-miR-155-5p
- mmu-miR-590-3p
- mmu-miR-3473c
- mmu-miR-3087-3p
- mmu-miR-3082-5p
- mmu-miR-1894-3p
- mmu-miR-15a-5p
- mmu-miR-124-3p
- mmu-miR-717
- mmu-miR-431-5p
- mmu-miR-692
- mmu-miR-298-5p
- mmu-miR-129-2-3p
- mmu-miR-466o-3p
- mmu-miR-669e-5p
- mmu-miR-30b-5p
- mmu-miR-5127
- mmu-miR-759
- mmu-miR-374b-5p
- mmu-miR-3064-5p
- mmu-miR-5110
- mmu-miR-5101
- mmu-miR-1943-5p
- mmu-miR-381-3p
- mmu-miR-129-1-3p
- mmu-miR-467f
- mmu-miR-3074-2-3p
- mmu-miR-342-3p
- mmu-miR-802-5p
- mmu-miR-362-3p
- mmu-miR-599
- mmu-miR-223-3p
- mmu-miR-344e-3p
- mmu-miR-301b-3p
- mmu-miR-1971
- mmu-miR-680
- mmu-miR-129-5p
- mmu-miR-3097-3p
- mmu-miR-3110-5p
- mmu-miR-875-3p
- mmu-miR-466i-3p
- mmu-miR-207
- mmu-miR-743a-3p
- mmu-miR-3085-3p
- mmu-miR-30e-5p
- mmu-miR-3971
- mmu-miR-1264-3p
- mmu-miR-1970
